Organism: Homo sapiens
Source: DSigDB
Evidence: text mining of abstracts

Genes named with it (96):
- EDN1 (endothelin 1): PMID 20886032, 23215897, 23099820, 19921236, 19921236, 20631886
- MEOX2 (mesenchyme homeobox 2): PMID 23825363, 24794531, 24211329, 22220498, 22671943, 24842914
- OGT (O-linked N-acetylglucosamine (GlcNAc) transferase): PMID 19948983, 21699756, 21699756, 22408028, 22777418, 20676904
- ST3GAL4 (ST3 beta-galactoside alpha-2,3-sialyltransferase 4): PMID 22148092, 21602978, 20171940, 23963068, 22954908, 22394031
- ADCY8 (adenylate cyclase 8): PMID 20937570, 23585140, 22159404, 19940852, 21287353, 24754330
- GJA1 (gap junction protein alpha 1): PMID 21753256, 21753256, 25042921, 25042921, 22977008, 23734857
- EDNRA (endothelin receptor type A): PMID 24105843, 24105843, 20942830, 21606388, 21606388, 21635260
- PPP1R12A (protein phosphatase 1 regulatory subunit 12A): PMID 20861082, 20634291, 20634291, 23362260, 20354679, 23118797
- IL10 (interleukin 10): PMID 20639218, 20546945, 19901158, 19901158, 21690510
- PLXNA3 (plexin A3): PMID 21711975, 21846929, 22947492, 22451825, 21440831, 24646901
- CYREN (cell cycle regulator of NHEJ): PMID 23262142, 23555780, 23091456, 22349430, 20869248, 21344533
- BFAR (bifunctional apoptosis regulator): PMID 20519311, 23647933, 23070085, 21613201, 24366725
- POMC (proopiomelanocortin): PMID 20536333, 20028457, 20028457, 21634038, 22502772
- COX8C (cytochrome c oxidase subunit 8C): PMID 20491074, 23411013, 22172524, 20964405, 20228412, 21474293
- NOS3 (nitric oxide synthase 3): PMID 21369811, 24055796, 21445535, 20132198, 25020693
- PRRT2 (proline rich transmembrane protein 2): PMID 21740910, 23756828, 24494713, 23797059, 21678474, 22005047
- MMP2 (matrix metallopeptidase 2): PMID 21106323, 21474293, 21474293, 24921930, 19837953, 19482300
- IL13 (interleukin 13): PMID 21962098, 23002059, 24717954, 20381990, 23893813, 22890527
- DDR2 (discoidin domain receptor tyrosine kinase 2): PMID 21925166, 23568970, 22468685, 22072532, 23019214, 23019214
- AURKB (aurora kinase B): PMID 22465314, 22960580, 22280833, 20392834, 20559781, 20735375
- CYBB (cytochrome b-245 beta chain): PMID 23271793, 23825363, 24794531, 22982780, 25093580, 22671943
- PPP1R14A (protein phosphatase 1 regulatory inhibitor subunit 14A): PMID 23362260, 20354679, 21699756, 20374259, 23604714
- ABAT (4-aminobutyrate aminotransferase): PMID 20357157, 23178151, 19879872, 23270987, 20489658, 24886887
- PPT1 (palmitoyl-protein thioesterase 1): PMID 20724568, 22020787, 20188000, 20187578, 20351608, 20798531
- PDE5A (phosphodiesterase 5A): PMID 22444253, 22072532, 21282562, 22028410, 20002674, 21477017
- EFS (embryonal Fyn-associated substrate): PMID 20879001, 21235727, 23314308, 24049147, 20305675, 20132198
- NOX4 (NADPH oxidase 4): PMID 23271793, 21486274, 23825363, 24794531, 24211329, 22982780
- REG3A (regenerating family member 3 alpha): PMID 21450129, 23958392, 24894822, 20844822, 20235094, 19966059
- RNASEH2A (ribonuclease H2 subunit A): PMID 22364229, 20363890, 23079766, 22510709, 20067472, 24658420
- CAV3 (caveolin 3): PMID 22288434, 21900688, 21900688, 24926683, 24926683, 23469284
- ABCA1 (ATP binding cassette subfamily A member 1): PMID 21982020, 20562700, 21745467, 22335188, 20964536, 23314184
- CBL (Cbl proto-oncogene): PMID 24683546, 20951209, 20951209, 23194750, 21530483, 21115502
- HBB (hemoglobin subunit beta): PMID 23564308, 22289281, 24080366, 21717600, 24885446, 24463178
- CSF2RA (colony stimulating factor 2 receptor subunit alpha): PMID 20615121, 24317273, 22564815, 20512503, 22072532, 23147465
- CFB (complement factor B): PMID 20118791, 23757508, 23471947, 22135910, 24773100, 21717600
- CASP3 (caspase 3): PMID 22216975, 22216975, 20888879, 22846069, 24994731, 22252379
- ISYNA1 (inositol-3-phosphate synthase 1): PMID 20495214, 20709513, 23575260, 22031779, 22357914, 21722660
- HESX1 (HESX homeobox 1): PMID 21242253, 20600098, 24894822, 24403064, 24169435, 22353257
- HDAC5 (histone deacetylase 5): PMID 21998325, 22859683, 23472081, 21047791, 21795686, 24161911
- EPHB2 (EPH receptor B2): PMID 20348219, 21293101, 24080366, 20392834, 23797059, 21678474
- RYR1 (ryanodine receptor 1): PMID 21718308, 22140050, 23019214, 19913567, 23954280, 22941491
- DECR1 (2,4-dienoyl-CoA reductase 1): PMID 22441211, 22627472, 22283703, 20971763, 21486789, 21768109
- TNF (tumor necrosis factor): PMID 22888788, 22906141, 22229510, 22229510, 23583901, 21690510
- KNG1 (kininogen 1): PMID 24821135, 21123816, 23616108, 20631886, 24368966, 20516397
- HMOX1 (heme oxygenase 1): PMID 21560344, 21560344, 23736131, 23118797, 23118797, 22888788
- PTGS1 (prostaglandin-endoperoxide synthase 1): PMID 20491074, 23127498, 21906954, 24012611, 22746401, 23454157
- IL6 (interleukin 6): PMID 24255950, 20680426, 20680426, 20378751, 22135910, 22135910
- ROS1 (ROS proto-oncogene 1, receptor tyrosine kinase): PMID 22331413, 24630173, 20395942, 22252379, 22555370, 25020550
- MMP9 (matrix metallopeptidase 9): PMID 23375887, 23232827, 23232827, 21106323, 21474293, 21474293
- SLC7A1 (solute carrier family 7 member 1): PMID 23778493, 21425479, 22463380, 24421748, 21781601, 20489658
- CYP2C8 (cytochrome P450 family 2 subfamily C member 8): PMID 22146404, 22830437, 20235094, 23019210, 21236328, 23525712
- KRIT1 (KRIT1 ankyrin repeat containing): PMID 23472081, 23362260, 20682356, 22472108, 22416218, 23981717
- ARSA (arylsulfatase A): PMID 22608581, 22608580, 22495082, 24118468, 21642644, 23492921
- WDTC1 (WD and tetratricopeptide repeats 1): PMID 23399712, 24894822, 21445527, 21718289, 20456626
- MMP14 (matrix metallopeptidase 14): PMID 22472108, 25020693, 21047517, 23842292, 22796675
- VTRNA1-1 (vault RNA 1-1): PMID 21705674, 20187578, 23046406, 24561046, 20303522
- VIP (vasoactive intestinal peptide): PMID 20435689, 24793168, 20359690, 24332566, 20694540
- SOD1 (superoxide dismutase 1): PMID 21112341, 24055796, 24103804, 24024163, 24024163, 21486789
- PLAT (plasminogen activator, tissue type): PMID 21571905, 19729191, 19729191, 21720001, 21175583
- DNTT (DNA nucleotidylexotransferase): PMID 22805356, 24368967, 22564915, 24614323, 24614323
- SGSM3 (small G protein signaling modulator 3): PMID 22346069, 22585952, 21298200, 23022472, 22917584, 21705674
- ACOX2 (acyl-CoA oxidase 2): PMID 20622107, 20018948, 20634291, 23626821, 22004427, 22028410
- IRF6 (interferon regulatory factor 6): PMID 20852989, 24707472, 19997045, 23079766, 23689317, 23811406
- ATP8A2 (ATPase phospholipid transporting 8A2): PMID 21908094, 24666564, 23820383, 23298811, 22140038, 23109369
- KRT8 (keratin 8): PMID 23215897, 23215897, 23215897, 25020550, 22227582, 22227582
- SHBG (sex hormone binding globulin): PMID 20659611, 22696845, 23894368, 23295960, 22965458, 24106360
- SLC52A2 (solute carrier family 52 member 2): PMID 23663488, 23663488, 21709636, 24654314, 24932781
- RHO (rhodopsin): PMID 20024686, 21344533, 24557758, 20636485, 24749494, 23701974
- ANG (angiogenin): PMID 23825067, 24414068, 21832208, 21742997, 19939975, 20219873
- PAF1 (PAF1 component of Paf1/RNA polymerase II complex): PMID 24579922, 20936729, 24962648, 20360619, 23545992, 20737913
- DHFR (dihydrofolate reductase): PMID 21671887, 22488414, 22535963, 24312428, 24281385
- AGT (angiotensinogen): PMID 24414068, 22357914, 21810650, 20347695, 21742997, 24174571
- ATP1B1 (ATPase Na+/K+ transporting subunit beta 1): PMID 23734857, 20116367, 23019214, 19542183, 23753415
- MAPK3 (mitogen-activated protein kinase 3): PMID 20348219, 21293101, 21648068, 23215897, 20392834, 23589880
- MERTK (MER proto-oncogene, tyrosine kinase): PMID 20798531, 21326105, 22679517, 23429596, 20347696, 20347696
- SLC9A1 (solute carrier family 9 member A1): PMID 20886221, 20886221, 20971938, 25020550, 20679416
- ESR1 (estrogen receptor 1): PMID 22619254, 22200407, 20798531, 22798015, 21326105, 20197113
- CACNA1S (calcium voltage-gated channel subunit alpha1 S): PMID 23957160, 19921236, 24312751, 23647933, 23647933, 24037589
- PLB1 (phospholipase B1): PMID 21718308, 20363890, 21998325, 20852989, 23753415
- SLC25A20 (solute carrier family 25 member 20): PMID 20691753, 20445738, 23563025, 22878920, 21569213, 21708234
- GCH1 (GTP cyclohydrolase 1): PMID 21113619, 23690159, 22359687, 20637543, 22824983, 20002103
- NONO (non-POU domain containing octamer binding): PMID 21613371, 23252935, 23252935, 23252935, 21330933, 23460561
- PRDX2 (peroxiredoxin 2): PMID 22973025, 24494713, 21795434, 20937570, 21173746, 23991110
- ALB (albumin): PMID 21243287, 23970539, 22888788, 22140039, 21717600
- LEP (leptin): PMID 23424232, 20978518, 21690486, 19901159, 22257982, 24400148
- SCD (stearoyl-CoA desaturase): PMID 23666421, 22140038, 21839096, 21489575, 25020537, 21952229
- LDHA (lactate dehydrogenase A): PMID 21187869, 22553755, 22885096, 24994731, 19369049
- ACE (angiotensin I converting enzyme): PMID 23757508, 23971233, 24005249, 20573259, 22474806, 22819707
- AVSD1 (atrioventricular septal defect 1): PMID 19966502, 20705924, 21746915, 22228770, 25020550, 20067472
- GCG (glucagon): PMID 23344948, 24968301, 21389332, 21389332, 20852989, 20852989
- POLD4 (DNA polymerase delta 4, accessory subunit): PMID 21740910, 21982020, 23264443, 22913522, 23314184, 22005047
- MPO (myeloperoxidase): PMID 21685341, 24707472, 22486445, 19910005, 21635260, 24760104
- ROCK1 (Rho associated coiled-coil containing protein kinase 1): PMID 22465314, 20376724, 20303989, 21797982, 21797982, 20861082
- CALCA (calcitonin related polypeptide alpha): PMID 20188000, 24746612, 23585004, 20964536, 20729756, 22841658
- INS (insulin): PMID 21303633, 20969502, 22724583, 21496102, 20501681, 21243287
- EP300 (EP300 lysine acetyltransferase): PMID 22869992, 23721252, 19966502, 23297412, 22227582

Compound: phenylephrine
